Gene list: SU-DHL-10
Species: Homo sapiens
Database: Harmonizome dataset COSMIC Cell Line Gene CNV Profiles
Set type: cell line
Association: gene-cell line associations by copy number variation of gene across cell lines
Measurement: copy number variation by microarray

Low copy number (1):
IGHG1
